GO term: deoxyhypusine synthase activity
Species: Canis lupus familiaris
Database: Gene Ontology annotations
Description: Catalysis of the reaction: [eIF5A-precursor]-lysine + spermidine = [eIF5A-precursor]-deoxyhypusine + propane-1,3-diamine. Four sub-reactions have been identified,in which the intermediates remain tightly associated with the enzyme: spermidine + NAD+ = dehydrospermidine + NADH; dehydrospermidine + [enzyme]-lysine = N-(4-aminobutylidene)-[enzyme]-lysine + propane-1,3-diamine; N-(4-aminobutylidene)-[enzyme]-lysine + [eIF5A-precursor]-lysine = N-(4-aminobutylidene)-[eIF5A-precursor]-lysine + [enzyme]-lysine; N-(4-aminobutylidene)-[eIF5A-precursor]-lysine + NADH + H+ = [eIF5A-precursor]-deoxyhypusine + NAD+.
Identifier: GO:0034038
Parent terms: is a transferase activity, transferring alkyl or aryl (other than methyl) groups
Aspect: molecular function
Evidence codes: IBA biological aspect of ancestor; IEA electronic annotation

Genes annotated directly (1):
- DHPS (deoxyhypusine synthase): enables, IEA; IBA
